MP_ABNORMAL_BRAIN_THETA_WAVE_PATTERN
Mus musculus, MSigDB 2026.2.Mm, Mammalian Phenotype Ontology

any anomaly in the standard pattern of rhythmic and rapid fluctuation of electrical potential in the 4-7 or 8 Hz range between parts of the brain, often visualized on an electroencephalogram (EEG)

Exact source: MP:0014623

Members (9):
Ryr2, Git1, Nalcn, Ube3a, mt-Nd6, Lrrc4b, Echs1, Ap3d1, Shank3
